GO term: cytoophidium
Species: Dictyostelium discoideum
Database: Gene Ontology annotations
Description: A filamentous, membrane-less subcellular structure composed primarily of polymerized metabolic enzymes, most notably cytidine triphosphate synthase (CTPS). Cytoophidia are evolutionarily conserved structures found across archaea, bacteria, and eukaryotes.
Identifier: GO:0097268
Parent terms: is a supramolecular fiber
Aspect: cellular component
Evidence codes: IBA biological aspect of ancestor

Genes annotated directly (1):
- ctps (CTP synthase): is active in, IBA
